Disease: Dilated Cardiomyopathy with Woolly Hair, Keratoderma, and Tooth Agenesis
Species: Rattus norvegicus
Database: Rat Genome Database disease ontology annotations
Identifier: DOID:9004026
Synonyms: CARDIOMYOPATHY, DILATED, WITH WOOLY HAIR, KERATODERMA, AND TOOTH AGENESIS; DCWHKTA; dilated cardiomyopathy with woolly hair, palmoplantar keratoderma, and tooth agenesis
Parent terms: is a Carvajal syndrome; is a anodontia; is a Tooth Abnormalities
Evidence codes: ISO sequence orthology

Genes annotated directly (1):
- Dsp (desmoplakin): ISO from OMIM; ISO from ClinVar PMID:11063735
